# fatty acyl-CoA hydrolase activity

Organism: Candida parapsilosis CDC317
Source: Gene Ontology annotations
Aspect: molecular function
Evidence codes: IEA electronic annotation

Catalysis of the reaction: a fatty acyl-CoA + H2O = a fatty acid + CoA + H+.

Genes annotated directly: enables, IEA (6):
- CPAR2_107990 (uncharacterized protein)
- CPAR2_209810 (uncharacterized protein)
- CPAR2_209830 (uncharacterized protein)
- CPAR2_209840 (uncharacterized protein)
- CPAR2_212140 (acyl-CoA thioesterase)
- TES15 (Tes15p)

Identifier: GO:0047617
Synonyms: acyl-CoA thioesterase activity; acyl-CoA thiolesterase activity
Parent terms: is a acyl-CoA hydrolase activity
